Calcaneal_bone
Homo sapiens, Enrichr library Jensen TISSUES

Set type: genes or proteins expressed in a tissue or cell type
Resource: http://tissues.jensenlab.org/

Genes (21):
ARHGEF16, BGLAP, CFL1, EML2, GPATCH1, INTS5, LUNAR1, MICU1, MIOS, PTH, RPL24, SHBG, SLC51A, SOS2, SOST, SSR2, TMEM135, UBA5, VDR, WNT16, XYLT2
